Set: PMC9421049-Table 2.xlsx-Sheet1-SBK1 Upregulated In 23 Tumors SBK1
Species: Homo sapiens
Database: Enrichr library Rummagene kinases
Study: PMC9421049
Set type: gene sets mined from supplementary tables of open-access papers
Resource: https://rummagene.com/

Genes (52):
ATAT1 B4GALNT4 BRD3 CBX1 DBN1 EHMT2 FAM171A2 FBXL19 GPC2 GPR137C HNRNPA0 HSF2 KRABD5 LSM14B MACROH2A2 MARCKSL1 MEX3A MSANTD3-TMEFF1 MSI1 NCOA5 PATZ1 PRR3 PRR36 RCOR2 RNF40
SOX11 SOX4 SPATA31A1 SPATA31A3 SPATA31A5 SPATA31A6 SPATA31A7 SPATA31C1 SPATA31C2 SPATA31E1 TBC1D10B TMEFF1 VANGL2 VPS72 XPO6 YPEL1 ZBTB12 ZKSCAN2 ZNF124 ZNF136 ZNF286A ZNF286B ZNF48 ZNF629 ZNF670
ZNF764 ZNF821
